Organism: Rattus norvegicus
Source: miEAA, GO Annotations indirect mature

microRNAs (13):
- rno-miR-16-5p
- rno-miR-433-3p
- rno-miR-15b-5p
- rno-miR-26b-5p
- rno-miR-30a-5p
- rno-miR-7a-5p
- rno-miR-145-5p
- rno-miR-1-3p
- rno-miR-322-5p
- rno-miR-206-3p
- rno-miR-7b
- rno-miR-34a-5p
- rno-miR-21-5p

microRNA set: regulation of catalytic activity (GO:0050790)
